# dense core granule membrane

Organism: Gallus gallus
Source: Gene Ontology annotations
Aspect: cellular component
Evidence codes: IEA electronic annotation

The lipid bilayer surrounding a dense core granule.

Genes annotated directly (2):
- ADAM8 (ADAM metallopeptidase domain 8): located in, IEA
- VPS13C (vacuolar protein sorting 13 homolog C): located in, IEA

Further genes annotated to more specific terms (1):
SYT4

Identifier: GO:0032127
Synonyms: dense core vesicle membrane
Parent terms: is a secretory granule membrane; part of dense core granule
Child terms with annotated genes: neuronal dense core vesicle membrane (1)
